GO term: miRNA transport
Species: Macaca mulatta
Database: Gene Ontology annotations
Description: The directed movement of microRNA (miRNA) into, out of or within a cell, or between cells, or within a multicellular organism by means of some agent such as a transporter or pore.
Identifier: GO:1990428
Synonyms: microRNA transport
Parent terms: is a RNA transport
Aspect: biological process
Evidence codes: IEA electronic annotation

Genes annotated directly (2):
- TGFBR2 (transforming growth factor beta receptor 2): involved in, IEA
- HNRNPA2B1 (heterogeneous nuclear ribonucleoprotein A2/B1): involved in, IEA
